# CHLA-15

Organism: Homo sapiens
Source: Enrichr library DepMap WG CRISPR Screens Broad CellLines 2019
Set type: genes whose CRISPR knockout reduces the fitness of a cancer cell line
Resource: https://depmap.org/

Genes (256):
AAAS, ABT1, ACD, ACOT12, ALK, APOC1, ARF3, ARHGEF7, ARID1A, ARID1B, ASS1, ATN1, ATP5MC1, ATP5MG, ATP5PO, BCL2, BLOC1S3, BORCS5, BRD8, BRIP1, BRPF1, C16orf86, C17orf58, C3orf38, CABP4,
CACNB1, CALCOCO1, CAMLG, CASZ1, CBLN1, CCDC144A, CCDC144NL, CCNF, CDIN1, CDK4, CENPP, CEP152, CEPT1, CHTF18, CITED2, CKS1B, CLK2, COA6, COX18, COX19, CRAMP1, CSH2, CTAGE9, CTBP2, CTSF,
CUL7, CYFIP1, CYP4F2, DDX19B, DLX5, DNAJA1, DPPA5, DTX2, EAF1, EED, EGLN2, EIF5AL1, ELP4, EPC2, EPN3, ERCC4, EXOC2, FAM120A2P, FBXW11, FGD5, FOXL2, FOXM1, FURIN, FUT2, GATA3,
GJD4, GOLGA6L6, GON4L, GPRIN2, H1-4, H2BC10, H2BC15, H2BC3, H2BC9, H3-5, HAND2, HCRTR1, HDAC2, HEATR3, HES7, HOXC4, HOXD11, HSPA8, IGSF3, INSM2, INSR, INTS12, IPO5, IRS2, ISL1,
JTB, KBTBD2, KLF16, KMT2D, KRAS, KRTAP10-9, KRTAP21-1, KRTAP4-7, KRTAP4-8, KRTAP5-3, KRTAP5-9, LAMTOR1, LCN10, LDB1, LIN28B, LINC02875, LRRC75A, LYPD2, MAD2L1BP, MAP1LC3B, MAP2K7, MCRS1, MDM2, MED27, MICOS13,
MOK, MRM2, MRPL23, MRPL24, MRPL37, MRPL46, MRPL51, MRPS2, MSI2, MSL1, MSRB1, MTERF3, MTG1, MXRA7, MYO18A, MYT1, NDUFAF1, NDUFC2, NDUFS1, NDUFS3, NPM3, NTF3, NTF4, NUFIP1, OGFR,
OPA1, OR1E2, OSBP, OTX1, PABIR1, PALM, PARN, PATZ1, PCGF1, PDCD6IP, PDS5A, PI4KB, PIK3CA, PIP5K1A, PLIN2, POLE3, PPM1D, PPME1, PRAMEF5, PRCC, PRODH, PRP4K, PSAT1, PSPC1, PTAR1,
PTPRU, QRICH1, RAB10, RAC3, RBM4, RBX1, RCOR2, REXO2, RFC1, RHEB, RHOA, RILPL2, RING1, RIPK3, RPS10, RPUSD3, RPUSD4, SELENOW, SEPHS1, SERF2, SERPINF1, SGPP1, SIVA1, SLC16A5, SLC35A1,
SLC39A10, SLC4A5, SMARCA4, SMARCC1, SMUG1, SNRPA, SRD5A3, SREK1, STN1, STT3B, STXBP1, SYNCRIP, TAF1A, TBC1D28, TBL1XR1, TDP2, TEAD1, TEAD3, TIGD1, TMEM167A, TMEM240, TMEM242, TMEM41B, TRIM28, TRIP13,
TRIT1, TSR3, TTF1, TUBA3D, TVP23C, TWF1, TYMS, UBAP2L, UBE2O, UBE2Q1, UBE2S, UBE3D, UCN, ULBP2, UPF3A, UQCC1, UQCC2, USH1G, VPS54, WBP1L, WDR89, YJEFN3, YPEL1, YTHDF2, ZDHHC16,
ZFP36L2, ZFR, ZMIZ1, ZNF335, ZNF622, ZNF85
